Set: H3K9me3 Adipose Nuclei
Species: Homo sapiens
Database: Enrichr library Epigenomics Roadmap HM ChIP-seq
Set type: genes marked by a histone modification in a cell type, from ChIP-seq
Resource: http://www.roadmapepigenomics.org/

Genes (82):
ARHGAP39, ASTN1, CAMK1G, CDCA3, COL5A3, CR2, DLX2, DOCK2, DRGX, FBXO39, FCN1, FCN2, FEM1A, FERD3L, FLT3, FOXR2, FTH1P19, FTHL17, GHSR, GIMAP1, GIMAP5, GJA3, GLB1L3, GRIK2, HAND1,
HCRTR2, HES1, ISL2, KRTAP2-1, KRTAP2-2, KRTAP2-3, KRTAP2-4, MAGEC2, MEGF10, MGRN1, MIR105-1, MIR105-2, MIR500A, MIR500B, MIR501, MIR9-2, MTRNR2L1, MTRNR2L10, MTRNR2L11, MTRNR2L13, MTRNR2L2, MTRNR2L3, MTRNR2L4, MTRNR2L5, MTRNR2L7,
MTUS2, OR10A2, OR10A5, OR10H3, OR10H4, OR1F1, OR1F2P, OR4F6, PDYN, PRLHR, RANBP17, RBPJ, RPL39, SDR42E1, SERPINA7, SERPINA9, SEZ6L, SLC7A14, SLITRK1, SNCAIP, SPATA19, SRPX, SYT14, SYTL5, TEX19,
THBS4, TMEM132B, TNFSF11, TPR, TTC1, USP5, ZC3H15
